GO term: immune response-regulating signaling pathway
Species: Sus scrofa
Database: Gene Ontology annotations
Description: The cascade of processes by which a signal interacts with a receptor, causing a change in the level or activity of a second messenger or other downstream target, and ultimately leading to the activation, perpetuation, or inhibition of an immune response.
Identifier: GO:0002764
Synonyms: immune response-regulating signalling pathway
Parent terms: is a signal transduction; is a regulation of immune response
Child terms with annotated genes: immune response-activating signaling pathway (168); immune response-inhibiting signal transduction (20); immune response-regulating cell surface receptor signaling pathway (148)
Aspect: biological process
Evidence codes: IEA electronic annotation; ISS sequence or structural similarity

Genes annotated directly (2):
- CTSH (cathepsin H): involved in, ISS; IEA
- LAT2 (linker for activation of T cells family member 2): involved in, IEA

Further genes annotated to more specific terms (197):
A0A286ZYG6, A0A287B4M8, A0A287BRI2, A0A5G2QDW5, A0A5G2QE87, A0A5G2QUX3, A0A8W4F8F6, ABL1, ALPK1, AP3B1, BAG6, BAX, BECN1, BLK, BLNK, BMX, BTK, BTN1A1, BTNL2, BTNL9, C3, C3AR1, C5AR1, C5AR2, CCDC92,
CD19, CD247, CD274, CD276, CD28, CD300LB, CD3D, CD3E, CD4, CD40, CD79A, CD79B, CD8A, CGAS, CHADL, CHUK, CLEC12B, CLEC7A, CLPB, CMKLR1, CTLA4, DDX3X, DDX41, DENND1B, DHX58,
EIF2B2, EIF2B5, ERMAP, F1RNG5, FCAR, FCER1A, FCER1G, FCGR1A, FCGR3A, FCHO1, FER, FYB1, FYB2, FYN, GATA3, GPLD1, HAVCR2, HHLA2, HMGB1, HSPD1, I3LCM1, I3LD26, I3LPG1, ICOSLG, IFIH1,
IFNG, INAVA, IPO5, IRAK1, IRAK2, IRAK4, IRF3, IRF5, ITK, KDSR, KIT, KLHL6, KLRD1, LACC1, LAT, LBP, LCK, LCP2, LIME1, LOC100511639, LOC100512174, LOC100513868, LOC100515837, LOC100515852, LOC100517285,
LOC100519314, LOC100521529, LOC100522225, LOC100523789, LOC100525227, LOC100622460, LOC100624191, LOC106507518, LOC110260307, LRRC19, LY96, MALT1, MAPKAPK2, MAPKAPK3, MAVS, MBL2, MEF2C, MNDA, MS4A1, MYD88, MYO1G, NCR3, NFAM1, NFATC2, NFKB1,
NFKBIA, NFKBIZ, NLRP6, NMI, NOS2, NR1H4, OAS1, OTULIN, PDE4B, PHB1, PIGE-108A11.3, PIK3AP1, PLCG2, PRAM1, PRKCE, PRKD2, PTGDR2, PTPN22, PTPRC, RAB11FIP2, RBCK1, RC3H1, RC3H2, RELA, RFTN1,
RGCC, RIGI, RIPK2, RNF135, RNF31, RNF34, RPS6KA3, S100A14, SCIMP, SH2B2, SKAP1, SPPL3, STING1, SYK, TBK1, TEC, THEMIS, THEMIS2, TICAM1, TICAM2, TIFA, TIFAB, TIRAP, TLR1, TLR10,
TLR2, TLR3, TLR4, TLR5, TLR6, TLR7, TLR8, TLR9, TMIGD2, TNIP2, TNIP3, TRAF3IP3, TRAF6, TRIM25, TXK, TYROBP, UNC93B1, VAV1, VAV2, VTCN1, WNK1, XIAP
